# erythropoietin receptor activity

Organism: Rattus norvegicus
Source: Gene Ontology annotations
Aspect: molecular function
Evidence codes: IBA biological aspect of ancestor; IDA direct assay; IEA electronic annotation; ISO sequence orthology; ISS sequence or structural similarity

Combining with erythropoietin and transmitting the signal from one side of the membrane to the other to initiate a change in cell activity.

Genes annotated directly (1):
- Epor (erythropoietin receptor): enables, IDA PMID:7684373; ISS; IBA; IEA; 1 more

Identifier: GO:0004900
Parent terms: is a cytokine receptor activity
